# negative regulation of multicellular organism growth

Organism: Canis lupus familiaris
Source: Gene Ontology annotations
Aspect: biological process
Evidence codes: IEA electronic annotation

Any process that stops, prevents, or reduces the frequency, rate or extent of growth of an organism to reach its usual body size.

Genes annotated directly (1):
- GDF15 (growth differentiation factor 15): involved in, IEA

Identifier: GO:0040015
Synonyms: negative regulation of body growth; negative regulation of body size
Parent terms: is a regulation of multicellular organism growth; is a negative regulation of developmental growth; is a negative regulation of multicellular organismal process
Regulates: negatively regulates multicellular organism growth
